Organism: Homo sapiens
Source: ChEA3 tissue library, prostate
Content: genes co-expressed with the factor in samples of this tissue

Co-expressed genes (300):
RP11-456P18.2 MAP10 FASLG SLAMF1 TSNAX-DISC1 CATSPERE RGS18 AC090804.1 PEBP1P3 LRRN2 SERTAD4 FMO3 RP11-383G10.3 AP000705.8 FAM78B CD247 KCNK2 RIMKLBP2 FCF1P7 CTA-253N17.1 OR2W3 FCGR2C MPZ SWT1 RP11-382D8.3
TLR5 FABP7P1 OR3D1P RP4-597J3.1 HNRNPA1P59 OR13G1 KLHDC8A RP11-384B12.3 RP11-536L3.4 SETP10 RP11-345I18.4 GJC2 FTH1P25 C1orf105 GPR52 RPSAP18 DNM3 CHCHD4P5 RP11-430C7.2 RP11-175B9.2 OR14A16 HMGN2P19 RP4-809F4.1 NHLH2 ZC3H11B
INSL4 AL353662.1 CALHM1 RP11-211A18.1 RP11-378J18.6 KLRC1 OR1C1 RP11-333E13.4 RCOR3 VDAC1P4 NDUFAF4P4 NLRP3 RP11-296O14.2 VAMP4 ANGPTL1 LAMTOR5P1 AC073657.1 CCR3 VSTM1 CHRNA1 SLC23A3 BST1 CYCSP4 ZNF101P2 RP1-206D15.5
AKT3 NLRC4 PROX1 LHX4 RPL23AP23 OR14A2 B3GALT2 CLDN19 M1AP TPM3P7 RP11-29H23.7 FCRLA ARHGAP30 RP11-267N12.2 CHI3L1 CCNJP2 RP11-46A10.6 TBX19 CXCR2P1 CCR2 NHLH1 ICOS RP11-544M22.3 FTLP6 RP1-102G20.4
SH2D1B MTATP8P1 TMEM169 ASPRV1 PJVK OR2L2 NCF2 RP11-568G11.4 RP4-631H13.4 SELL MAP1LC3C FTOP1 CNIH3 AC008074.5 CLEC4F RPL21P23 RP11-439E19.6 TMEM81 SHISA4 FMO6P SLC25A39P1 PTPRC RPSAP16 MFSD2B ARL4AP1
RP11-21M7.2 IL18RAP RP11-452J6.2 HSD17B7P1 OXER1 AC093162.5 ESPNL RP1-308E4.1 RP11-291L19.1 BANF1P4 SLAMF6 RP11-820K3.3 POMC RXRG PPOX OR2L5 FCGR3B OR6F1 FAM204BP RP11-488L18.4 ERO1B RMDN2 GPR55 IQCF1 CDCA4P4
ADGRF3 IGHVII-23-1 RP11-397P13.6 RBM44 PRR13P1 GS1-304P7.2 FCMR DRC1 LYG1 GABRR1 RP5-1092L12.2 SSX5 EEF1A1P32 CATSPERT ACVR1C RP11-46A10.8 MROH9 EFHB COLGALT2 RP11-585F1.6 BOLL VSX1 RP11-488L18.3 SLCO4C1 ATP1A2
PPIAP19 TGIF2P1 RPSAP22 NRADDP CIBAR1P2 NOS1AP CXCR1 KHDC4 GS1-115G20.2 KLHL30 UBE2FP1 KCNT2 TACR1 IL10 DMRTC2 CD46 RP11-488L18.6 MTND5P24 OR2L6P RP11-551G24.2 SPATA46 PRG4 DYDC2 HDAC1P2 AC019097.7
KBTBD12 RGL1 MAP3K19 SNTG2 IGHVII-44-3 RP11-694I15.7 CCRL2 AXDND1 CLK3P2 RFX8 OR13Z2P KCNJ9 RIIAD1 ADCY10 CFHR1 SPMIP3 MTARC2 S100A1 ZMYND10 MTND5P21 AC005517.3 KCTD3 RP11-111H13.1 MIX23P3 DRC12
RPS21P1 PDE6C RP11-134G8.6 AC006994.3 RP11-255B23.1 AGBL2 BTNL10P OR2L8 USP9YP3 OCLM RP11-397P13.7 PPIAL4E RP13-512J5.1 MATN3 GCSAML METTL18 RP11-363I22.3 GS1-304P7.1 LDHAP2 HOXD3 DCAF8 GCKR GPA33 LEFTY1 SNORC
CCR9 AC004824.1 AC004824.2 CCDC39 CCR1 RP11-565P22.6 ARHGEF33 CX3CR1 DUTP6 HOXD4 RUFY4 ZNF692 VAX2 AC090958.1 TTC32 TMEM198 RP11-173A6.2 DUXAP7 TIMP4 THAP12P7 GORAB TRIM58 SOAT1 NONOP2 BEST2
CCR5 ZNF697 SCYL3 MCEE EDEM3 TREML2 FAM194C CXCR2 SCTR HLX RD3 HOXD1 AL356053.1 HAPLN2 RAC1P7 UCN CLEC3B PDC ATP2B2 IL24 OR2T32P DYSF CIMIP2C KCNH7 ZPBP2

Transcription factor: ZBTB18 (zinc finger and BTB domain containing 18)
